microRNA set: double-stranded DNA binding (GO:0003690)
Species: Rattus norvegicus
Database: miEAA, GO Annotations indirect mature

microRNAs (29):
- rno-miR-200a-3p
- rno-miR-93-5p
- rno-miR-450a-5p
- rno-miR-7b
- rno-miR-9a-5p
- rno-miR-7a-5p
- rno-miR-27b-3p
- rno-let-7a-5p
- rno-miR-135a-5p
- rno-miR-30c-5p
- rno-miR-383-5p
- rno-miR-200c-3p
- rno-miR-29a-3p
- rno-miR-146b-5p
- rno-miR-141-3p
- rno-miR-181a-5p
- rno-miR-200b-3p
- rno-miR-27a-3p
- rno-miR-124-3p
- rno-miR-429
- rno-miR-34a-5p
- rno-miR-30a-5p
- rno-miR-146a-5p
- rno-miR-18a-5p
- rno-miR-290
- rno-miR-21-5p
- rno-miR-190a-5p
- rno-miR-27a-5p
- rno-miR-338-3p
